Set: body height
Species: Homo sapiens
Database: Harmonizome dataset GAD Gene-Disease Associations
Description: The distance from the sole to the crown of the head with body standing on a flat surface and fully extended. (Experimental Factor Ontology, EFO_0004339)
Set type: disease
Association: gene-disease associations curated from genetic association studies
Measurement: genetic association by data aggregation from genome-wide association and other genetic association studies

Genes (364):
FHIP2A, TGM4, ANKFN1, MEOX1, SLC12A6, UNC5C, PRKCZ, APP, RAB40C, PAPPA, ZNF341, EVA1A, XYLT1, PDXDC1, MCTP1, PPP1R14C, A1CF, SLC13A3, ADAMTSL3, KNDC1, KCNQ3, PARD3B, CPA6, PDE3A, RAB28,
ZNF510, CRYL1, EHBP1, DGKH, KIF26B, PPP1R1C, GRIA1, NFIC, ZC3H11A, EYA1, SAMSN1, ARHGAP26, NHEJ1, ITPK1, ARHGAP10, IGF2BP3, TASOR, MFAP2, CATSPER4, PON1, CHD7, WSB1, TMEM163, LIN28B, CS,
EGFR, HMGA1, CYP19A1, SMAD3, NLGN1, JAZF1, PEAK3, MINDY4, CATSPERB, TBX5, GABRB3, EFR3B, CASKIN1, PRUNE2, QSOX2, RPP21, NTM, LTBP2, ITGA5, SMYD3, FLI1, THSD7A, TRIM14, ILRUN, PTGR1,
KCNK17, NXPH2, CYP20A1, PAK1, LAMA1, CNTN5, PRKCB, COL27A1, FREM1, ADAMTS17, LAMB1, GCN1, IGSF21, PCSK5, TENT5D, GDNF, TRHDE, C2CD2, RHOD, ACAN, GIT1, FASTKD2, PLAG1, MEGF10, UQCC1,
FARS2, GXYLT2, GABBR2, ARFRP1, NUP37, SLC25A51, ACMSD, CCDC40, LDLRAD3, DIS3L2, CAMK1D, NR3C2, NEK6, PARPBP, SLC38A9, SRBD1, PIGF, DLG2, SPOCK3, SYNE1, SLC35F3, MYOM1, KCNJ12, FUBP3, KYNU,
CYFIP2, MYO3B, IL13, PRKCA, MYO1D, RBM43, PRKCG, APOOL, CACNA1B, ANKRD60, SVIL, MYOCD, JAKMIP1, COL6A3, TEX15, TEAD1, BNC2, GALNT16, IGF1R, FOXN3, HMGA2, TUB, MPDZ, VAV1, WWOX,
SLC39A9, DCDC2C, TTLL5, SLC33A1, TNS1, RPS6KA5, SORCS2, SBNO1, GRIP1, CIAO3, EML6, ITIH5, SERGEF, IMMP2L, INSYN2B, L3MBTL3, HNF1B, ZBTB8A, DNAJA4, KLHL25, OR52B6, VAC14, SLC35A5, ACSS3, PALLD,
CD96, NIPBL, QSER1, SHISA9, ZNRD2, TNFAIP6, NFKB1, ADAP2, TSEN15, SLC2A13, SIPA1L3, PDE4D, SLC2A4RG, IGF1, C1orf94, ATP8B1, CYYR1, MUC7, NTAN1, NUP153, LIME1, CASP6, DOCK2, TRIP11, VWF,
ZNF678, LTBP1, ARHGEF1, MYOM3, RYBP, ZNF507, COL4A6, ZHX2, PML, MGAT4C, ARG1, CDH13, RIPOR2, IPPK, WLS, IL1RAP, ABCA13, DOCK3, PDE10A, USH2A, GABRB1, SLC1A3, CUBN, WWC3, ANK1,
TRIM39, RGS6, MYO1F, COL4A5, MAST4, EXOC2, DNM3, STK3, SLIT3, SLCO1C1, CDK6, CCSER1, TNFAIP8, CYP2C18, NLRP11, CSMD1, SERPINH1, SYN3, MYL1, BRAF, ADGRD1, GAS7, ANKRD6, FSTL5, SLC39A12,
CCDC88A, SHISA6, KIAA1549L, PLEKHA1, ALK, TSHZ2, EPCIP, EXT1, ATP13A2, RYR2, SCMH1, NANS, DMXL2, ABCA4, EFEMP1, ESR1, DYNC2I1, TNRC6B, BCAS1, PBX1, ZBTB38, LCORL, PRDM15, MRTFA, PLEK,
DYM, GYS1, ATP5F1A, GHSR, ATF7, SLC6A2, ZFAT, ACVR1, DMAC2, CDH10, COMMD10, HMGXB3, MCC, DNAJC27, LRRC7, ESRRG, SH3GL3, CMIP, PLEKHA5, SLC1A2, FGF12, WDR72, OVOS2P, NCOR2, ITGBL1,
PPIL6, DOT1L, TNXB, COLGALT2, BICRAL, LYRM4, NARS1, COL6A5, MAGI1, TRPC4, DOCK9, SMIM29, HHIP, BPIFA3, DCLK1, TMED10, PTPRD, ENPP2, ADGRB3, NEB, VWA5B1, BCR, CDH22, FBN2, INSR,
ADGRG6, EIF2AK3, GNA12, SULF1, SMURF1, MAGI2, LRP1B, HOMER1, FGD4, UST, PCDH9, KCMF1, CEP250, ZNF462, ACBD4, PPARD, CABLES1, ABLIM1, SETX, RBFOX1, CEP63, MAP3K3, CCDC91, ATXN1, KCNQ1,
TLR1, PRKG1, ANTXR1, ADCK2, DPP10, KLHL1, ADAMTS10, ZGPAT, CBR4, FAM184A, PTCH1, SUPT3H, XKR6, ETV6
